SNU410
Homo sapiens, Harmonizome dataset CCLE Cell Line Gene CNV Profiles

cell line derived from pancreas (Cancer Cell Line Encyclopedia)

Set type: cell line
Association: gene-cell line associations by copy number variation of gene across cell lines
Measurement: copy number variation by microarray

High copy number (1422):
STARD3NL, VPS41, AMPH, CFAP144P1, MIR1200, AOAH-IT1, AOAH, ANLN, MATCAP2, HERPUD2, EEPD1, DPY19L2P1, NEUROD6, AQP1, ADCYAP1R1, GHRHR, GARS1, LOC401320, GGCT, NOD1, MIR550A1, MIR550B1, DKFZP586I1420, FKBP14, ZNRF2,
MTURN, PLEKHA8, SCRN1, PRR15, CPVL, WIPF3, LOC100506497, TRIL, RASA4CP, SPDYE1, TBX20, MIR550A2, MIR550B2, LINC00997, ZNRF2P1, DPY19L1P1, LSM5, LOC100130673, AVL9, RP9, LOC100506895, MIR3943, PSMA2, C7orf25, MRPL32,
STK17A, COA1, SEPTIN7, GLI3, GPR141, SFRP4, EPDR1, NME8, MIR550A3, DPY19L2P3, ZNRF2P2, LOC646762, NPSR1-AS1, NPSR1, LINC00957, AEBP1, MIR4649, POLM, MYL7, DBNL, YKT6, PGAM2, POLD2, GCK, NT5C3A,
SNORA9, SNHG15, OGDH, PURB, MYO1G, SNORA5A, SNORA5C, SNORA5B, MIR4657, TMED4, DDX56, CAMK2B, NPC1L1, KBTBD2, RP9P, SNORA74A, SNHG4, CXXC5, MPLKIP, POU6F2-AS1, YAE1, LOC646999, RALA, LINC00265, UBE2D2,
CDK13, MATR3, PAIP2, INHBA-AS1, INHBA, ECSCR, STING1, DNAJC18, MZB1, SLC23A1, PROB1, SPATA24, MRPS24, URGCP-MRPS24, URGCP, UBE2D4, POLR2J4, BLVRA, JAZF1-AS1, CREB5, NACAD, FASTKD4, CLK2P1, FAM221A, CCDC126,
RPS2P32, TRA2A, GPNMB, MALSU1, NUP42, IGF2BP3, LOC100506178, SNORD93, TOMM7, IL6, HYCC1, DPY19L1, LOC401324, ICA1, IK, DND1, MIR3655, WDR55, NDUFA2, CD14, TMCO6, HARS1, HARS2, ZMAT2, VTRNA1-3,
VTRNA1-2, VTRNA1-1, INMT, CRHR2, INMT-MINDY4, MINDY4, PPP1R17, ITPRID1, YIPF5, OSBPL3, GSDME, NPY, PALS2, CYCS, NPVF, SPMIP4, RAMP3, CHN2, PCDHB3, PCDHB2, PCDHB1, PCDHB7, PCDHB4, HMHB1, PCDHB5,
PCDHB18P, PCDHB19P, PCDHB14, PCDHB15, PCDHB8, PCDHB16, PCDHB13, PCDHB12, PCDHB11, LINC02902, LINC00525, ITGB8, CD74, NDST1, RBM22, SYNPO, DCTN4, PPP1R2B, TCOF1, PPIA, ZMIZ2, H2AZ2, SGCD, LINC01107, APBB3,
SLC35A4, EIF4EBP3, SRA1, RPL23P8, SP4, CDCA7L, PKD1L1-AS1, FERD3L, TWIST1, KIF4B, HAVCR1, COXFA4, HAVCR2, TIMD4, SP8, VWC2, RNY5, SEPTIN7P2, ADCY1, IGIP, HAND1, SAP30L, MIR3141, AP5Z1, MIR4656,
ZDHHC4, PSD2, FOXK1, MIR148A, INTS15, ZNF853, ZNF12, GRID2IP, FAM220A, GLCCI1, RAC1, KDELR2, CDC14C, DAGLB, CYTH3, PHF14, PMS2CL, HOXA2, HOXA1, HOTAIRM1, TAX1BP1, JAZF1, SNX10, CBX3, KIAA0087,
LINC02860, SKAP2, NFE2L3, HNRNPA2B1, LOC441204, CCM2, ELMO1, MIOS, RPA3, UMAD1, PCDHB9, PCDHB10, BMPER, SUN3, HUS1, C7orf57, UPP1, KLHL7-DT, PKD1L1, SLC36A1, SLC36A2, ZNF300, PRPS1L1, SNX13, FKBP9,
SLC36A3, BBS9, FAT2, NRG2, HOXA11, HOXA11-AS, HOXA13, HOTTIP, HOXA10, HOXA7, HOXA6, HOXA5, HOXA4, HOXA3, HOXA9, HOXA10-HOXA9, HOXA-AS3, MIR196B, HOXA10-AS, PDE1C, SPINK1, SPINK9, NIPAL4, LSM11, THG1L,
SOX30, ABCB5, C5orf46, SCGB3A2, SPINK13, SPINK14, SPINK7, SPINK6, CRPPA-AS1, FBXO38, GARIN3, MED7, ITK, CYFIP2, MIR5197, FNDC9, ARHGAP26-AS1, PCDHAC1, PCDHA12, PCDHA13, NUDCD3, TMEM196, PCDHAC2, GNPDA1, RNF14,
TAF7, SLC25A2, STK32A, MACC1-AS1, PCDHGB8P, NR3C1, PCDHB17P, SPRY4, LOC729080, PCDH12, PCDHB6, PCDHGC3, PCDHGC4, PCDHGC5, MACC1, DPYSL3, NDFIP1, DELE1, ARHGAP26, PCDHGA8, PCDHGA2, PCDHGA3, PCDHGA1, PCDHGA6, PCDHGA7,
PCDHGA4, PCDHGA5, PCDHGB2, PCDHGB1, PCDHGB7, PCDHGB6, PCDHGB5, PCDHGB4, PCDHGA11, PCDHGA12, PCDHGB3, PCDHGA10, PCDHGA9, TARP, TNS3, IGFBP3, IGFBP1, TMEM106B, ARL4A, SCIN, RPS14, HECW1, CDX1, ANKHD1-EIF4EBP3, ANKHD1,
SLC6A7, SLC4A9, ARSI, CAMK2A, IL17B, RAPGEF5, MRPL22, TSPAN13, AGR2, LARP1, PSMG3, TFAMP1, PSMG3-AS1, ZPBP, SPMIP7, BZW2, AIMP2, EIF2AK1, USP42, PURA, FAM114A2, MFAP3, MEOX2, EVX1, CNOT8,
HIBADH, GEMIN5, SAP30L-AS1, NXPH1, PER3P1, SPARC, NUDCD2, CCNG1, POLR1F, MIR3146, PDGFRB, CSF1R, C1GALT1, KLHL7, THSD7A, GPX3, ZNF300P1, PMS2, CCDC69, GM2A, ANXA6, MIR3912, NPM1, GABRP, LINC01366,
MIR378E, C5orf58, FOXI1, CYSTM1, PFDN1, LCP2, SOSTDC1, ANKMY2, C5orf52, CLINT1, ADAM19, JAKMIP2, JAKMIP2-AS1, FCHSD1, HDAC3, LOC100505658, RELL2, ARAP3, DIAPH1, PCDH1, HTR4, PPP2R2B-IT1, NMUR2, GABRA6, GABRB2,
ADRB2, KCNMB1, MYOZ3, HMGXB3, TIGD6, SLC26A2, PPARGC1B, GRPEL2, PCYOX1L, MRM2, HBEGF, NUDT1, SNX8, CHST12, ELFN1, TNIP1, EIF3B, MIR4655, DNAH11, MAD1L1, ARHGEF37, AGR3, CARD11, RADIL, PAPOLB,
CARMN, MIR143, MIR145, CSNK1A1, FAXDC2, INTS1, KCTD16, MAFK, TMEM184A, MICALL2, MMD2, LOC100131257, FIGNL1, IKZF1, OCM, FGF18, RNF216P1, KAT6A, RBAKDN, RBAK, RBAK-RBAKDN, SLC29A4, ANK1, AMZ1, G3BP1,
TTYH3, ATOX1, BRAT1, MIR4648, LFNG, RNF216-IT1, TNRC18, STK31, GLRA1, HMMR, SMIM3, MAT2B, RNF216, COL28A1, AHR, MIR585, ABCA13, LRRC72, ACTB, FSCN1, MIR589, FBXL18, TLX3, SPDL1, SPINK5,
IL12B, UBLCP1, LOC285627, MIR548F3, RNF145, LOC285629, C1QTNF2, GRIA1, ADRA1B, CCNJL, FABP6, TTC1, PWWP2A, ZBED8, SLU7, MIR3142, PTTG1, MIR146A, DDC-AS1, DDC, VWDE, LOC285626, GABRG2, AFAP1L1, RANBP17,
SH3TC2, ABLIM3, EBF1, POU4F3, GABRA1, STEAP1B, IRGM, EFCAB9, MIR218-2, UBTD2, SH3PXD2B, MIR339, ZNF815P, DGKB, FLJ44511, PDGFA, GALNT10, WIPI2, LOC442497, FOXL3-OT1, FAM20C, LOC100130849, GNA12, ZFAND2A, UNCX,
HDAC9, CRPPA, ATP10B, GPR151, GET4, ADAP1, SUN1, PRKAR1B, PCDHA11, DNAAF5, PDE6A, CACNB2, KCNIP1, GRB10, RPL26L1, LOC100268168, BNIP1, ERGIC1, NKX2-5, STC2, LOC285593, SNORA74B, ATP6V0E1, CREBRF, GPR146,
GPER1, GRXCR2, PRELID2, IQCE, PLAC8L1, SH3RF2, TCERG1, CCZ1, POM121L12, RBM27, NEURL1B, BOD1, DUSP1, RARS1, FBLL1, MIR103A1, MIR103B1, PANK3, WWC1, NUP50-DT, CHLSN, RABL2B, FBXW11, LINC00898, LARS1,
PPP2R2B, CYP2W1, COX19, SUGCT, FLJ16171, KIAA0930, MIR1249, DKFZp434L192, ACR, MIR4634, MSX2, NSG2, C5orf47, CPEB4, NUP50, CDPF1, LINC00207, PNMA1, COBL, RTL6, PPP6R2, SHISAL1, LARGE-AS1, LOC650226, GGT3P,
DNAL1, MIR3201, PRR34-AS1, PRR34, DRD1, SFXN1, HRH2, POU6F2, UPK3A, SHANK3, SIRAL2, CPT1B, CHKB-CPT1B, CPLX2, RPL23AP82, PHF21B, PNPLA3, PNPLA5, SAMM50, EFCAB6-AS1, MCAT, MIR4762, BIK, MPPED1, ARSA,
RIBC2, SMC1B, FBLN1, ADGRB3, TENM2, LMF2, MIOX, NCAPH2, ADM2, SBF1, WNT7B, LOC730668, TTLL1, LOC284933, MIR33A, PKDREJ, GTSE1-DT, ZNF890P, TTC38, TRMU, GTSE1, TTLL12, DENND6B, MIR3619, CELSR1,
LINC00229, TSPO, HDAC10, MAPK11, MAPK12, PLXNB2, SCO2, EFCAB6, CHKB-DT, PARVG, TYMP, MAPK8IP2, CHKB, SYCE3, KLHDC7B, INSYN2B, LINC00899, PHKG1, SUMF2, GMCL2, HNRNPAB, PHYKPL, GRAMD4, PHETA2, NAGA,
SULT4A1, ISX, ATXN10, CHADL, PACSIN2, ARL10, KIAA1191, CLTB, HIGD2A, NOP16, TBC1D3C, ZNF354A, LOC202181, MIDEAS, MIRLET7B, MIR4763, MIRLET7A3, CLK4, ZNF454, AACSP1, ZFP2, GRM6, ZNF879, ZNF354C, SMDT1,
NDUFA6, PARVB, CHCHD2, NUPR2, FAF2, RNF44, SNORA15, CCT6A, NIPSNAP2, PSPH, MRPS17, SEPTIN14, ZNF713, CERK, ATP5MGL, ARFGAP3, DOCK2, L3MBTL2, MAML1, SIMC1, CANX, MIR4535, SCUBE1, WBP2NL, PPARA,
CCDC134, TUBGCP6, SEPTIN3, B4GALT7, MIRLET7BHG, RNU12, CYB5R3, ARL15, CDHR2, FKBP9P1, NFAM1, NHP2, RMND5B, PROP1, TOB2, PHF5A, POLDIP3, RUFY1, TNFRSF13C, SHISA8, SMIM45, CENPM, TBC1D22A, MIR3147, GUSBP10,
ZNF479, SNCB, MIR4281, A4GALT, EIF4E1B, TSPAN17, TBC1D9B, SQSTM1, LTC4S, MIR1229, MGAT4B, MRNIP, HNRNPH1, RANGAP1, ZNF354B, TAFA5, CCZ1B, C22orf46P, SELENOO, PFN3, F12, GRK6, SLC34A1, PRR7-AS1, PRR7,
MAPK9, RGS14, LMAN2, RASGEF1C, MIR340, RNF130, MIR3667HG, ZNF716, FAM193B, TMED9, PDLIM7, DDX41, DOK3, DBN1, POLR3H, OGFRP1, ACO2, CSDC2, PMM1, HPVC1, N4BP3, LOC643201, TEF, ETV1, HK3,
MMAA, C4orf51, FGFR4, ZNF346, TCF20, MXD3, PRELID1, RAB24, GPRIN1, NSD1, SMIM19, LOC100507387, SREBF2, LOC728554, SNU13, LINC01310, PANX2, TRABD, UIMC1, LINC01446, ABCE1, ANAPC10, COL23A1, XRCC6, DESI1,
UNC5A, VDAC3, ZC3H7B, FAM153B, OR2Y1, SCGB3A1, CIMAP1B, GFPT2, FLT4, VSTM2A-OT1, VSTM2A, MEI1, CYP2D6, CYP2D7, NDUFA6-DT, DKK4, PLAT, OTUD4, ARHGAP8, AMY2A, SMAD1, POLB, FAM153CP, SLC20A2, ADAMTS2,
CNOT6, VOPP1, LANCL2, MOV10L1, RRP7BP, ZBED4, MLC1, AP3M2, SPATA31J1, SBDS, TMEM248, CBY3, PMS2P5, STAG3L2, GTF2IRD2, NCF1, ASL, LOC493754, GUSB, VKORC1L1, GTF2IRD1P1, SPDYE7P, LOC90834, RABGEF1, BRD1,
LINC01005, LINC00174, SNORA22, CCT6A2P, IKBKB, YWHAEP1, ZNF680, ZNF107, LOC641746, CRCP, STAG3L4, MIR4638, TRIM41, PMS2P4, SNORD96A, SNORD95, NSUN5P2, INTS4P2, RACK1, CASTOR2, POM121, KCTD7, NCF1C, GTF2IRD2B, RCC1L,
METTL27, LIMK1, CLDN4, CLDN3, ABHD11, BICDL3P, MIR4284, LOC441242, ELN, TMEM270, PIM3, VPS37D, IL17REL, CRELD2, EIF4H, MLXIPL, TBL2, BCL7B, MIR590, FZD9, BAZ1B, LAT2, RFC2, ZNF727, HHIP-AS1,
HHIP, GTF2I, ZNF138, ZNF117, LOC100287704, ZNF273, ERV3-1, ZNF679, CCL26, RHBDD2, MIR4651, CCT6A3P, SNORA14A, CCL24, MIR3914-1, MIR3914-2, TMEM120A, POR, ALG12, MDH2, STYXL1, STAG3L3, NCF1B, GALNT17, TRIM52,
FDPSP2, SLC25A1, FKBP6, SEC61G, STAG3L1, TRIM74, TRIM73, STX1A, NSUN5P1, DNAJC30, BUD23, CLTCL1, DTX2, SPDYE5, POM121C, CLIP2, ZNF735, PCDHA10, ZNF92, ZNF736, ZNF733P, MRPL40, C22orf39, UFD1, TRIM7,
SRRM3, GPR4, OPA3, RTN2, FOSB, PPM1N, VASP, HSPB1, YWHAG, SSC4D, DGCR6, TSSK2, ESS2, GSC2, ZNF221, ZP3, RNF32, RNF32-DT, ZNF226, LOC285889, ZNF233, MIR153-2, PMS2P3, TRIM50, GTF2IRD1,
LINC00244, GTF2IRD2P1, DGCR11, NSUN5, LINC00847, HEIH, ZFP62, PRODH, CNFN, LIPE, CXCL17, CIC, PAFAH1B3, MEGF8, TMEM145, PRR19, OR2V1, SBDSP1, DGCR5, EGFR-AS1, MNX1, MNX1-AS1, NOM1, MGAT1, LMBR1,
OR2V2, ERCC2, KLC3, ERCC1, POLR1G, PSG9, LOC100506585, CKM, MARK4, ZNF284, ZNF222, ZNF223, ZNF234, ZNF180, ZNF229, CEACAM20, ZNF155, ZNF404, ZNF45, LOC100505715, BLOC1S3, EXOC3L2, HIRA, ZNF227, ZNF112,
ZNF235, UBE3C, DNAJB6, DGCR2, POMZP3, CEACAM1, CEACAM8, EGFR, MIR595, PPP1R13L, GSK3A, ERF, CYP2A13, ZNF224, LOC100379224, ZNF225, ZNF230, IRGC, ZNF283, NKPD1, TRAPPC6A, CLASRP, GEMIN7, ZNF296, PPP1R37,
ETHE1, ZNF428, SRRM5, ZNF575, ZNF576, CADM4, XRCC1, IRGQ, PLAUR, PINLYP, ZNF526, CLDN5, DEDD2, LINC00689, CDC45, CYP2F1, LINC00895, LRP1B, PSG7, PIP, MIR5707, GRIK5, ZNF574, ESYT2, NOBOX,
B9D2, EXOSC5, TMEM91, CEACAM22P, LOC284344, LYPD5, KCNN4, SMG9, BTNL9, HNRNPUL1, CCDC97, AXL, LYPD3, PHLDB3, NCAPG2, TPST1, RABAC1, ATP1A3, POU2F2, MIR4323, LOC100505622, ERICH4, B3GNT8, TGFB1, BCKDHA,
DMAC2, CYP2G1P, CALN1, TPK1, UPK3BL1, CEACAM7, IGSF23, POLR2J2, OR2A25, OR2A2, OR2A12, RELB, TAS2R40, TMEM139, CASP2, GSTK1, PSG2, OR6V1, OR6W1P, LYPD4, DMRTC2, RPS19, CD79A, ARHGEF1, OR2A5,
RIMBP3, TMEM191B, PI4KAP1, TEX101, CEACAM3, PSG3, PRG1, CD177, OR2A14, CYP2S1, PSG6, MIR490, AHCYL2, WDR91, CYREN, TMEM140, STRA8, FGL2, SLC13A4, STMP1, FAM180A, NUP205, CEACAM21, KIAA1549, ZC3HAV1L,
VIPR2, APOC2, APOC4-APOC2, APOC4, APOC1P1, CLPTM1, MIR4531, PAXIP1-AS2, LOC728743, RARRES2, REPIN1, LINC00996, ZNF775, INSIG1, GIMAP8, GIMAP4, GIMAP7, GIMAP6, LRRC61, ZBED10P, PSG4, GIMAP1, TMEM176A, TMEM176B, GIMAP5,
GIMAP1-GIMAP5, ZC3HAV1, CNOT4, TPI1P2, TNPO3, MIR3907, CRYGN, WDR86-AS1, WDR86, GBX1, CNPY1, CEACAM4, CEACAM5, CYP2B6, AOC1, AGK, CHRM2, NUB1, ASB10, MIR671, ABCF2, SMARCD3, CHPF2, EN2, XRCC2,
LOC349160, OR9A2, MIR548F4, ASIC3, TMUB1, FASTK, ZNF800, CDK5, ABCB8, KCNH2, MIR592, SLC4A2, NOS3, MTPN, LUZP6, PSG11, ATG9B, TAS2R41, TAS2R60, FAM131B, ZYX, EPHA1, OR6B1, CLCN1, PAXIP1,
PAXIP1-DT, HTR5A-AS1, OR2F1, CUL1, TSPAN33, SMO, HTR5A, CCDC146, LOC407835, GCC1, FSCN3, PAX4, ARF5, POT1, AGBL3, MIR4468, STRIP2, GSAP, PRSS37, LOC100130880, OR9A4, CREB3L2, CLEC5A, TAS2R38, TAS2R4,
TAS2R5, TAS2R3, SSBP1, TMEM213, APOC1, ATP6V0A4, PVR, SVOPL, PTN, ACTR3B, DGKI, HYAL6P, WASL, HYAL4, NDUFA5, IQUB, WEE2, DENND11, WEE2-AS1, GARIN1A, POU1F1, CHMP2B, LINC01000, LMOD2, ASB15,
KCP, LOC100130705, ATP6V1F, MIR4795, RHEB, IRF5, CALU, OPN1SW, CCDC136, CYP2B7P, METTL2B, FLNC, MIR3654, GARIN1B, SOFU1, KEL, TRPV5, EPHB6, TRPV6, OR2F2, AGAP3, LOC541473, TMEM229A, BTNL8, PRR5,
SPAM1, PCDHA2, PCDHA3, PCDHA1, PCDHA6, PCDHA7, PCDHA4, PCDHA5, LOC154872, GPR37, FLJ40288, CLEC2L, KLRG2, FMC1, HIPK2, SND1-IT1, MIR129-1, LEP, IFT56, RBM28, IMPDH1, PRRT4, MIR593, PRKAG2-AS1, DLD,
PSG1, EZH2, BPGM, APTR, TYW1B, PRKAG2, EIF3IP1, TRIM24, AKR1D1, CEACAM6, PCAT19, PCDHA8, PCDHA9, APOE, PTPN12, CEACAM19, DYNC2I1, SHH, GALNT11, RSBN1L, HILPDA, C7orf33

Low copy number (531):
ITGA9, APRG1, ADAMTSL1, GOLGA4, SNX29P2, APOBEC3C, APOBEC3D, SNORD43, SNORD139, SNORD83B, SNORD83A, RPS19BP1, ATF4, LINC00907, SLC75A1, SH3BP2, ASPNAT, NICOL1, HTT-AS, LOC100133461, LINC00955, LRPAP1, MXD4, MIR943, HAUS3,
MIR4800, HGFAC, LYAR, OTOP1, TMEM128, ADRA2C, NOL12, SH3BP1, GGA1, CDC42EP1, LGALS2, MFNG, LGALS1, CARD10, PDXP, NELFA, SCARNA22, NOP14-AS1, NOP14, OR4N3P, REREP3, CRIPAK, TACC3, SLBP, TMEM129,
FAM53A, LOC100130872, RNF212, TMED11P, SPON2, LETM1, NSD2, DNAJB7, ST13, MIR4766, ENTHD1, XPNPEP3, SLC25A17, LOC100130899, TNIP2, FAM193A, RNF4, HTRA3, TRMT44, ACOX3, GRPEL1, FLJ36777, TADA2B, CFAP184, LOC100129931,
MIR4798, MIR4454, JAKMIP1, MIR378D1, BLOC1S4, MRFAP1L1, LOC93622, S100P, MRFAP1, KIAA0232, LOC650293, HMX1, CRMP1, LINC01587, MSX1, RBX1, MIR4274, MOCOS, KDELR3, DDX17, DMC1, JOSD1, TOMM22, FAM227A, CBY1,
LOC400927, CBX6, SLC49A3, MYL5, ATP5ME, ADSL, MIR659, MIR658, ANKRD54, GALR3, EIF3L, H1-0, GCAT, MAFF, CSNK1E, SLC16A8, TMEM184B, C22orf23, POLR2F, MICALL1, BAIAP2L2, CBX7, APOBEC3G, APOBEC3F, APOBEC3H,
LRRFIP2, RSL24D1, ITM2A, IFT27, LL22NC01-81G9.3, RAC2, CYTH4, MPST, NCF4, CIMIP4, CSF2RB, TST, SSTR3, IL2RB, FOXRED2, EIF3D, LOC100129917, TAB1, LOC100506472, MIEF1, MGAT3, SLIT2-IT1, MIR218-1, LOC100190986, NPIPB3,
SMG1P3, SLC7A5P2, GRK4, DOK7, POLN, ZBTB49, RGS12, MIR4801, PTTG2, PGM2, NSG1, KLF3-AS1, KLF3, MIR574, TLR6, TLR10, UCHL1, PDS5A, CHRNA9, LOC401127, SHISA3, NSUN7, LOC344967, PHOX2B, LIAS,
WDR19, UGDH, MIR4802, DCAF4L1, RPL9, SLC30A9, KLHL5, RFC1, BEND4, TMEM33, KLB, CR1, FAM114A1, MIR3928, PIK3IP1, PATZ1, DRG1, RNF185, PLA2G3, LIMK2, MAEA, UVSSA, OCIAD2, OR4N4, OCIAD1,
MIR4764, LOC285484, WFS1, MAN2B2, TBC1D14, CYTL1, SLC10A4, FRYL, MIR1281, COMMD8, NIPAL1, LINC01097, LINC01096, NKX3-2, MIR5091, BOD1L1, CPEB2, C1QTNF7, STX18, SUN2, NPTXR, DNAL4, MIR4534, SOX10, PDE6B,
RHOH, PICK1, PIGG, RPL3, PACRGL, LOC100505912, PCGF3, TGFBR2, ADD1, RELL1, ARAP2, FGFR3, TLR1, FAM86C2P, RFPL3, RFPL2, RFPL3S, RTCB, AP1B1P1, YWHAH, YWHAH-AS1, MRTFA, MIR572, HS3ST1, LDLRAD3,
DRD5, MIR3138, SMIM14, UGDH-AS1, CTBP1-DT, SLAIN2, GRAP2, FGFRL1, IDUA, SLC26A1, CACNA1I, GAK, HMGXB4, MIR3909, TOM1, MCM5, RASD2, APOL6, AFAP1-AS1, CD38, CLRN2, ZBED11, FGFBP1, FGFBP2, TAPT1,
MED28, DCAF16, TAPT1-AS1, LAP3, NFXL1, ATP10D, CNGA1, CC2D2A, CPEB2-DT, LINC01085, GTPBP1, NCAPG, MSANTD1, BST1, HSP90AB2P, FBXO7, RAB28, RCL1, CFAP99, RASSF2, GADL1, C1QTNF6, KCTD17, TMPRSS6, PVALB,
CACNG2, FAM86EP, NWD2, LOC339666, SLC5A4, C22orf42, WDR1, PISD, DEPDC5, GUF1, YIPF7, UBE2K, TIMP3, SMIM20, MCHR1, MIR573, SOD3, DHX15, SACK1F, SEPSECS-DT, PI4K2B, SEPSECS, ANAPC4, GPR78, AFAP1,
FAM184B, ZAR1, QDPR, CORIN, GABRA4, FBXL5, HTT, BNC2, ADGRA3, APOL4, RSPO4, PDGFB, CWH43, SLC34A2, ZNF518B, NMNAT2, LINC00654, SFI1, GNPDA2, N4BP2, CPZ, TNRC6B, APBB2, MIR4275, RBPJ,
ZCCHC4, SEL1L3, HMOX1, APOL5, MB, TMEM156, PSAPL1, TBC1D19, COX7B2, PRR14L, KCNJ4, TRIOBP, KCNIP4-IT1, ELFN2, TXN2, SYNGR1, CCKAR, PGCKA1, ZFYVE28, GABRG1, GABRA2, STIM2, SH3TC1, EVC, EVC2,
CTIF, GBA3, APOL2, ATP8A1, BPIFC, RBM47, CCDC149, TMEM175, DGKQ, CPLX1, EP300, STX18-AS1, UNC5C, TXK, PEMT, PCDH7, OTOAP1, RBFOX2, APOL1, LCORL, ABCA11P, SLC5A1, CLNK, EIF4ENIF1, TBC1D1,
ZNF876P, ZNF141, LGI2, ABLIM2, ZNF721, GRXCR1, ZNF732, PPARGC1A, GABRB1, SLIT2, CCND2, PLA2G6, LIMCH1, CTBP1, APOL3, ZNF827, LDB2, PROM1, NEGR1-IT1, TMEM108, ATRNL1, DTHD1, KCTD8, DLC1, SYT4,
USP25, PSTPIP2, KIFAP3, SLC14A1, TEC, MIR548I2, MIR4319, FOXD4, EPG5, HAUS1, STK10, MIR4318, SIGLEC15, ARK2N, ATP5F1A, HDHD2, RRAGA, ELOA2, ELOA3P, ELOA3BP, ELOA3DP, MIR4743, IER3IP1, RPS6, SCARNA8,
TPGS2, PLIN2, SYN3, ZNF24, ZNF271P, ZNF396, INO80C, MIR3975, MIR187, C18ORF21, ZBTB7C, LOC100131655, KLHL14, ARK2C, SCAPER, MAPRE2, HAUS6, GALNT1, SLC39A6, ELP2, DTNA, KIAA1328, NOMO1, ZNF236, DENND4C,
NPIPA1, SLC66A2, HSBP1L1, TXNL4A, GALR1, NOL4, ACER2, SALL3, ZNF397, PIAS2, ZSCAN30, CELF4, ASXL3, CDH19, MIR3152, SMAD2, PLPP6, MIR5583-2, MIR5583-1, PDXDC1, MIR548AV, ST8SIA5, RBFA, RIT2, GLIS3-AS1,
ZNG1A, MIR5011, CDC37L1, PARD6G-AS1, DSEL, PPP2R2C, DOK6, SNORD58A, RPL17, SNORD58B, MIR1539, SNORD58C, RPL17-C18orf32, C18orf32, SORCS2, KATNAL2, CCDC178, CBLN2, TRIM16, FCGR1CP, ADNP2, DEFB4A, ACAA2, SCARNA17, SMAD7,
MIR4744, LOC100505817, SNTG2, KC6, STARD6, C18orf54
